microRNA set: GO0002862 negative regulation of inflammatory response to antigenic stimulus
Species: Homo sapiens
Database: miEAA, miRWalk GO mature

microRNAs (4):
hsa-miR-17-3p, hsa-miR-92b-3p, hsa-miR-335-5p, hsa-miR-25-3p
